canonical Wnt signaling pathway involved in mesenchymal stem cell differentiation (GO:0044338)
Rattus norvegicus, miEAA, GO Annotations indirect mature

microRNAs (1):
rno-miR-200a-3p
